Organism: Nakaseomyces glabratus CBS 138
Source: Gene Ontology annotations
Aspect: biological process
Evidence codes: IEA electronic annotation

Genes annotated directly (1):
- CAGL0F04213g: acts upstream of or within, IEA

Further genes annotated to more specific terms (1):
CAGL0J04114g

GO term: nucleotide transmembrane transport
The directed movement of nucleotide across a membrane.
Identifier: GO:1901679
Synonyms: nucleotide membrane transport
Parent terms: is a nucleotide transport; is a transmembrane transport
Child terms with annotated genes: mitochondrial ADP transmembrane transport (2); mitochondrial ATP transmembrane transport (2)
